PMC2643928__F1
Homo sapiens, Harmonizome dataset PFOCR Pathway Figure Associations 2023

Activation of the transcription factors IRF3 and NFKB in response to infection with a single-stranded RNA virus (Pathway Figure Optical Character Recognition, )

Study: PMC2643928
Link: https://pfocr.wikipathways.org/figures/PMC2643928__F1.html
Set type: pathway

Genes (7):
CASP10, CASP8, FADD, IRF3, MAVS, TANK, TRAF3
